Organism: Homo sapiens
Source: Rat Genome Database disease ontology annotations
Evidence codes: ISO sequence orthology

Genes annotated directly (1):
- CCL2 (C-C motif chemokine ligand 2): ISO PMID:20231821

Disease: Granulomatous Interstitial Nephritis
Inflammation of the interstitial tissue of the kidney with formation of granulomas.
Identifier: DOID:9007988
Synonyms: GIN
Parent terms: is a interstitial nephritis
